Transcription factor: ERG (ETS transcription factor ERG)
Species: Homo sapiens
Database: TransmiR v3, literature

Repressed microRNAs (1):
- hsa-mir-200c: PMID 24186205
